Organism: Homo sapiens
Source: Harmonizome dataset TISSUES Text-mining Tissue Protein Expression Evidence Scores
Set type: tissue
Association: protein-tissue associations from automated text-mining of biomedical literature
Measurement: association by text-mining

Genes (8):
DNAH8, POTEI, ACT, POTEF, ACTG2, TPM1, ACTA2, TNNT2

Gene set: fibrillar flight muscle
Insect flight muscle responsible for indirect flight. A single nerve impulse results in many cycles of flight muscle contraction and relaxation. (BRENDA Tissue and Enzyme Source Ontology, BTO_0000451)
